GO term: 2-oxoglutarate-dependent dioxygenase activity
Species: Saccharomyces cerevisiae S288C
Database: Gene Ontology annotations
Description: Catalysis of the reaction: A + 2-oxoglutarate + O2 = B + succinate + CO2. This is an oxidation-reduction (redox) reaction in which hydrogen or electrons are transferred from 2-oxoglutarate and one other donor, and one atom of oxygen is incorporated into each donor.
Identifier: GO:0016706
Synonyms: 2-oxoglutarate dioxygenase activity; oxidoreductase activity, acting on paired donors, with incorporation or reduction of molecular oxygen, 2-oxoglutarate as one donor, and incorporation of one atom each of oxygen into both donors
Parent terms: is a oxidoreductase activity, acting on paired donors, with incorporation or reduction of molecular oxygen; is a dioxygenase activity
Child terms with annotated genes: sulfonate dioxygenase activity (1); peptidyl-proline dioxygenase activity (1); histone H3K4me/H3K4me2/H3K4me3 demethylase activity (1); phytanoyl-CoA dioxygenase activity (2); histone H3K36 demethylase activity (3)
Aspect: molecular function
Evidence codes: IEA electronic annotation

Genes annotated directly (1):
- TPA1 (oxidative DNA demethylase): enables, IEA

Further genes annotated to more specific terms (7):
- GIS1 (histone demethylase GIS1)
- BIO1
- JHD2 (histone demethylase)
- JHD1
- RPH1 (Rph1p)
- YJR154W (uncharacterized protein)
- JLP1 (sulfonate dioxygenase)
